Pancreas Female 60-69
Homo sapiens, Enrichr library GTEx Tissues V8 2023

Set type: genes expressed above or below average in a tissue or tissue sample
Resource: https://gtexportal.org/home/

Up-regulated or higher (100):
- AMY1C (amylase alpha 1C)
- AQP8 (aquaporin 8)
- CEL (carboxyl ester lipase)
- TPST2 (tyrosylprotein sulfotransferase 2)
- XBP1 (X-box binding protein 1)
- EPB41L4B (erythrocyte membrane protein band 4.1 like 4B)
- OR4D5 (olfactory receptor family 4 subfamily D member 5)
- ERO1B (endoplasmic reticulum oxidoreductase 1 beta)
- IL22RA1 (interleukin 22 receptor subunit alpha 1)
- NR5A2 (nuclear receptor subfamily 5 group A member 2)
- SYCN (syncollin)
- AMY2B (amylase alpha 2B)
- CELA2A (chymotrypsin like elastase 2A)
- SLC30A8 (solute carrier family 30 member 8)
- BHLHA15 (basic helix-loop-helix family member a15)
- KLK1 (kallikrein 1)
- ARL5C (ARF like GTPase 5C)
- GPR119 (G protein-coupled receptor 119)
- ONECUT1 (one cut homeobox 1)
- EGF (epidermal growth factor)
- CPB1 (carboxypeptidase B1)
- PNLIPRP2 (pancreatic lipase related protein 2 (gene/pseudogene))
- GATM (glycine amidinotransferase)
- AMY1A (amylase alpha 1A)
- CFTR (CF transmembrane conductance regulator)
- KIRREL2 (kirre like nephrin family adhesion molecule 2)
- TMED6 (transmembrane p24 trafficking protein 6)
- OR8D4 (olfactory receptor family 8 subfamily D member 4)
- PRSS2 (serine protease 2)
- SLC39A5 (solute carrier family 39 member 5)
- PRSS3 (serine protease 3)
- PNLIPRP1 (pancreatic lipase related protein 1)
- AQP12A (aquaporin 12A)
- PTF1A (pancreas associated transcription factor 1a)
- FKBP11 (FKBP prolyl isomerase 11)
- CELA2B (chymotrypsin like elastase 2B)
- NPHS1 (NPHS1 adhesion molecule, nephrin)
- CTRB2 (chymotrypsinogen B2)
- PGGHG (protein-glucosylgalactosylhydroxylysine glucosidase)
- CPA2 (carboxypeptidase A2)
- TECPR1 (tectonin beta-propeller repeat containing 1)
- CELA3B (chymotrypsin like elastase 3B)
- PRDX4 (peroxiredoxin 4)
- MNX1 (motor neuron and pancreas homeobox 1)
- GLP1R (glucagon like peptide 1 receptor)
- SLC43A1 (solute carrier family 43 member 1)
- CLPSL1 (colipase like 1)
- INS (insulin)
- SERPINA4 (serpin family A member 4)
- SLC38A5 (solute carrier family 38 member 5)
- AQP12B (aquaporin 12B)
- ERP27 (endoplasmic reticulum protein 27)
- FAM3B (FAM3 metabolism regulating signaling molecule B)
- GNMT (glycine N-methyltransferase)
- PDIA2 (protein disulfide isomerase family A member 2)
- CLDN10 (claudin 10)
- PRSS1 (serine protease 1)
- SLC16A12 (solute carrier family 16 member 12)
- RRBP1 (ribosome binding protein 1)
- PKHD1 (PKHD1 ciliary IPT domain containing fibrocystin/polyductin)
- CTRB1 (chymotrypsinogen B1)
- TMEM97 (transmembrane protein 97)
- CELA3A (chymotrypsin like elastase 3A)
- GPR150 (G protein-coupled receptor 150)
- CUZD1 (CUB and zona pellucida like domains 1)
- REG1A (regenerating family member 1 alpha)
- RNF186 (ring finger protein 186)
- OR10G4 (olfactory receptor family 10 subfamily G member 4)
- FBXW12 (F-box and WD repeat domain containing 12)
- CPA1 (carboxypeptidase A1)
- SLC30A2 (solute carrier family 30 member 2)
- GP2 (glycoprotein 2)
- G6PC2 (glucose-6-phosphatase catalytic subunit 2)
- SPINK1 (serine peptidase inhibitor Kazal type 1)
- LHFPL5 (LHFPL tetraspan subfamily member 5)
- CATSPERB (catsper channel auxiliary subunit beta)
- HOMER2 (homer scaffold protein 2)
- SCTR (secretin receptor)
- SLC4A4 (solute carrier family 4 member 4)
- P4HB (prolyl 4-hydroxylase subunit beta)
- REG3G (regenerating family member 3 gamma)
- PNLIP (pancreatic lipase)
- CHST4 (carbohydrate sulfotransferase 4)
- SEL1L (SEL1L adaptor subunit of SYVN1 ubiquitin ligase)
- ERICH5 (glutamate rich 5)
- AMY1B (amylase alpha 1B)
- AMY2A (amylase alpha 2A)
- KCNK16 (potassium two pore domain channel subfamily K member 16)
- SERPINI2 (serpin family I member 2)
- CEACAM16 (CEA cell adhesion molecule 16, tectorial membrane component)
- GUCA1C (guanylate cyclase activator 1C)
- CLPS (colipase)
- CTRL (chymotrypsin like)
- GPHA2 (glycoprotein hormone subunit alpha 2)
- PLA2G1B (phospholipase A2 group IB)
- GCG (glucagon)
- CTRC (chymotrypsin C)
- RBPJL (recombination signal binding protein for immunoglobulin kappa J region like)
- CLPSL2 (colipase like 2)
- PDX1 (pancreatic and duodenal homeobox 1)
